Set: GOBP_GLYCOSPHINGOLIPID_BIOSYNTHETIC_PROCESS
Species: Homo sapiens
Database: MSigDB 2026.2.Hs, GO biological process
Description: glycosphingolipid biosynthetic process
Exact source: GO:0006688

Members (45):
- GAL3ST1 (galactose-3-O-sulfotransferase 1)
- DEGS1 (delta 4-desaturase, sphingolipid 1)
- ST8SIA2 (ST8 alpha-N-acetyl-neuraminide alpha-2,8-sialyltransferase 2)
- B3GALNT1 (beta-1,3-N-acetylgalactosaminyltransferase 1 (Globoside blood group))
- SGMS1 (sphingomyelin synthase 1)
- FUT6 (fucosyltransferase 6)
- KDSR (3-ketodihydrosphingosine reductase)
- ST8SIA3 (ST8 alpha-N-acetyl-neuraminide alpha-2,8-sialyltransferase 3)
- PRKAA1 (protein kinase AMP-activated catalytic subunit alpha 1)
- A4GALT (alpha 1,4-galactosyltransferase (P1PK blood group))
- B4GALT5 (beta-1,4-galactosyltransferase 5)
- ST6GALNAC6 (ST6 N-acetylgalactosaminide alpha-2,6-sialyltransferase 6)
- ST3GAL5 (ST3 beta-galactoside alpha-2,3-sialyltransferase 5)
- FUT4 (fucosyltransferase 4)
- CERS2 (ceramide synthase 2)
- FA2H (fatty acid 2-hydroxylase)
- ST3GAL1 (ST3 beta-galactoside alpha-2,3-sialyltransferase 1)
- TM9SF2 (transmembrane 9 superfamily member 2)
- GLTP (glycolipid transfer protein)
- FUT1 (fucosyltransferase 1 (H blood group))
- ST6GALNAC4 (ST6 N-acetylgalactosaminide alpha-2,6-sialyltransferase 4)
- ST8SIA5 (ST8 alpha-N-acetyl-neuraminide alpha-2,8-sialyltransferase 5)
- B4GALNT1 (beta-1,4-N-acetyl-galactosaminyltransferase 1)
- B4GALT6 (beta-1,4-galactosyltransferase 6)
- ST8SIA4 (ST8 alpha-N-acetyl-neuraminide alpha-2,8-sialyltransferase 4)
- FUT9 (fucosyltransferase 9)
- CERK (ceramide kinase)
- ST8SIA1 (ST8 alpha-N-acetyl-neuraminide alpha-2,8-sialyltransferase 1)
- B3GALT4 (beta-1,3-galactosyltransferase 4)
- SPTLC2 (serine palmitoyltransferase long chain base subunit 2)
- ST6GALNAC3 (ST6 N-acetylgalactosaminide alpha-2,6-sialyltransferase 3)
- LARGE1 (LARGE xylosyl- and glucuronyltransferase 1)
- UGT8 (UDP glycosyltransferase 8)
- UGCG (UDP-glucose ceramide glucosyltransferase)
- B4GALT4 (beta-1,4-galactosyltransferase 4)
- ST3GAL2 (ST3 beta-galactoside alpha-2,3-sialyltransferase 2)
- B3GNT5 (UDP-GlcNAc:betaGal beta-1,3-N-acetylglucosaminyltransferase 5)
- ST3GAL3 (ST3 beta-galactoside alpha-2,3-sialyltransferase 3)
- SPTLC1 (serine palmitoyltransferase long chain base subunit 1)
- FUT2 (fucosyltransferase 2 (H blood group))
- SPTSSA (serine palmitoyltransferase small subunit A)
- ST6GALNAC5 (ST6 N-acetylgalactosaminide alpha-2,6-sialyltransferase 5)
- ST8SIA6 (ST8 alpha-N-acetyl-neuraminide alpha-2,8-sialyltransferase 6)
- A3GALT2 (alpha 1,3-galactosyltransferase 2)
- PLEKHA8 (pleckstrin homology domain containing A8)
